Organism: Homo sapiens
Source: miEAA, miRPathDB GO Molecular function mature

microRNAs (4):
hsa-miR-221-3p, hsa-miR-21-5p, hsa-miR-183-5p, hsa-miR-410-3p

microRNA set: coreceptor activity involved in canonical Wnt signaling pathway
